Relations of Homo sapiens TRIM58 in curated interaction databases, through Pathway Commons

TRIM58 interacts with ACTB (BioGRID) [PMID 34954155]; ATF2 (BIND) [PMID 15546613]; CTNNB1 (BioGRID) [PMID 31747856]; DDX3X (BioGRID) [PMID 34954155]; DYNC1H1 (BioGRID) [PMID 25241935]; DYNC1I1 (BioGRID) [PMID 25241935]; DYNC1LI2 (BioGRID) [PMID 25241935]; DYNC2LI1 (BioGRID) [PMID 25241935]; E2F1 (BIND) [PMID 11799066, 11799067, 15706352, 15731768]; E2F2 (BIND) [PMID 15706352]; E2F3 (BIND) [PMID 15706352]; E2F4 (BIND) [PMID 11799066, 11799067, 15525513, 15706352, 15782160, 15861133]; EGR2 (BIND) [PMID 11909874]; EGR3 (BIND) [PMID 11909874]; FOXM1 (BIND) [PMID 15654331]; HMGA1 (BioGRID) [PMID 34954155]; HNRNPU (BioGRID) [PMID 34954155]; JARID2 (BIND) [PMID 15542826]; JUN (BIND) [PMID 15546613]; KDM5A (BIND) [PMID 15949438]; KRT5 (BioGRID) [PMID 34954155]; MBD1 (BIND) [PMID 14633992]; MECOM (BioGRID) [PMID 23858473]; MECP2 (BIND) [PMID 14633992]; MED6 (BIND) [PMID 15808511].
TRIM58 interacts with MPRIP (BioGRID) [PMID 34954155]; PARP1 (BIND) [PMID 15808511]; PKM (BioGRID) [PMID 32219144]; POLR2A (BIND) [PMID 15899964]; RB1 (BIND) [PMID 15949438]; RBL2 (BIND) [PMID 15525513, 15861133]; RHOBTB1 (BIND) [PMID 15949438]; SMARCA4 (BIND) [PMID 15780937]; SRSF3 (BioGRID) [PMID 34954155]; TAF1 (BIND) [PMID 15899964, 15988478]; THRA (BIND) [PMID 15808511]; TLR2 (BioGRID) [PMID 31383741]; TMOD3 (BioGRID) [PMID 34954155]; TUBA1A (BioGRID) [PMID 34954155]; UBE2D3 (BioGRID) [PMID 25241935]; ZBTB33 (BIND) [PMID 15543138].